PDRG1 (Homo sapiens): relations recorded in MSigDB transcription factor motif sets

PDRG1 has its expression controlled by CEBPA; ELK1; FOXF2; ITGAL; KAT2B; NF1; NRF1; TEF; VDR.